# Cul7-RING ubiquitin ligase complex

Organism: Mus musculus
Source: Gene Ontology annotations
Aspect: cellular component
Evidence codes: IBA biological aspect of ancestor; IDA direct assay; IEA electronic annotation; ISO sequence orthology; ISS sequence or structural similarity

A ubiquitin ligase complex in which a cullin from the Cul7 subfamily and a RING domain protein form the catalytic core; substrate specificity is conferred by a Skp1 linker and an F-box protein.

Genes annotated directly (4):
- Skp1 (S-phase kinase-associated protein 1): part of, IDA (part of neuroblast (sensu Vertebrata)) PMID:21572988; IEA; ISO
- Fbxw8 (F-box and WD-40 domain protein 8): part of, IDA (part of neuroblast (sensu Vertebrata)) PMID:21572988; IDA PMID:23142081; IBA; IEA; 1 more
- Rbx1 (ring-box 1): part of, ISS; IEA; ISO
- Cul7 (cullin 7): part of, IDA (part of neuroblast (sensu Vertebrata)) PMID:21572988; IBA; IEA; ISO

Identifier: GO:0031467
Synonyms: CDL7 complex; CRL7 complex; cullin-RING ligase 7; SCF7 complex
Parent terms: is a cullin-RING ubiquitin ligase complex
